Organism: Mus musculus
Source: miEAA, miRTarBase mature

microRNAs (26):
mmu-miR-1191a, mmu-miR-1195, mmu-miR-1894-5p, mmu-miR-1b-5p, mmu-miR-207, mmu-miR-216b-5p, mmu-miR-3089-5p, mmu-miR-329-3p, mmu-miR-342-3p, mmu-miR-343, mmu-miR-362-3p, mmu-miR-376c-3p, mmu-miR-377-3p, mmu-miR-466b-3p, mmu-miR-466c-3p, mmu-miR-466d-5p, mmu-miR-466f-3p, mmu-miR-466i-3p, mmu-miR-466i-5p, mmu-miR-466k, mmu-miR-466l-5p, mmu-miR-466m-3p, mmu-miR-466o-3p, mmu-miR-466p-3p, mmu-miR-5135,
mmu-miR-9-5p

microRNA set: Dzank1
